Phenotype: increased IgG2b level
Species: Mus musculus
Database: Mouse Genome Informatics, Mammalian Phenotype annotations of single-gene genotypes
Description: greater than normal immunoglobulin class G2b level
Identifier: MP:0008501
Parent terms: is a increased IgG2 level; is a abnormal IgG2b level

Genes whose perturbation gives this phenotype (44):
- Abcb1a (ATP-binding cassette, sub-family B member 1A): Abcb1a<tm1Bor>/Abcb1a<tm1Bor> PMID:9820555
- Ash1l (ASH1 like histone lysine methyltransferase): Ash1l<Tn(pb-Act-RFP)1.AF0-180T25Zhu>/Ash1l<Tn(pb-Act-RFP)1.AF0-180T25Zhu> PMID:24012418
- B3gnt5 (UDP-GlcNAc:betaGal beta-1,3-N-acetylglucosaminyltransferase 5): B3gnt5<tm1Nari>/B3gnt5<tm1Nari> PMID:20547865
- Btla (B and T lymphocyte associated): Btla<tm1Kmm>/Btla<tm1Kmm> PMID:12796776
- Cabin1 (calcineurin binding protein 1): Cabin1<tm1.1Che>/Cabin1<tm1.1Che> PMID:11714752
- Cd209b (CD209b antigen): Cd209b<tm1.1Cfg>/Cd209b<tm1.1Cfg> PMID:23118208
- Cd79a (CD79A antigen (immunoglobulin-associated alpha)): Cd79a<tm1.1Rsky>/Cd79a<tm1.1Rsky> PMID:21841126
- Ch25h (cholesterol 25-hydroxylase): Ch25h<tm1Rus>/Ch25h<tm1Rus> PMID:19805370
- Clec4a2 (C-type lectin domain family 4, member a2): Clec4a2<tm1.1Cfg>/Clec4a2<tm1.1Cfg> PMID:23118208
- Crtc1 (CREB regulated transcription coactivator 1): Crtc1<tm1a(EUCOMM)Wtsi>/Crtc1<+>
- Cyld (CYLD lysine 63 deubiquitinase): Cyld<tm1.1Awai>/Cyld<tm1.1Awai> PMID:17923499
- Dlk1 (delta like non-canonical Notch ligand 1): Dlk1<tm1Srba>/Dlk1<tm1Srba> PMID:18513163
- Fas (Fas cell surface death receptor): Fas<tm1Osa>/Fas<tm1Osa> PMID:8700897; Fas<lpr>/Fas<lpr>; Fas<lpr>/Fas<lpr> PMID:11737079
- Fasl (Fas ligand): Fasl<gld>/Fasl<gld> PMID:6693832; Fasl<gld>/Fasl<gld> PMID:19794494; Fasl<tm1.1Ast>/Fasl<tm1.1Ast> PMID:19794494
- Fcgr2b (Fc receptor, IgG, low affinity IIb): Fcgr2b<tm1Ttk>/Fcgr2b<tm1Ttk> PMID:8552190
- Gapt (Grb2-binding adaptor, transmembrane): Gapt<tm1.1Wz>/Gapt<tm1.1Wz> PMID:18559951
- Gm40600 (predicted gene, 40600): Gm40600<em1Cya>/Gm40600<em1Cya> PMID:33987830
- Igha (immunoglobulin heavy constant alpha): Igha<tm1Grh>/Igha<tm1Grh> PMID:10072491
- Ighg1 (immunoglobulin heavy constant gamma 1 (G1m marker)): Ighg1<tm1.1Pyu>/Ighg1<tm1.1Pyu> PMID:23423996
- Il13 (interleukin 13): Il13<tm1.1Anjm>/Il13<tm1.1Anjm> PMID:9768762; Il13<tm2Anjm>/Il13<tm2Anjm> PMID:9768762
- Il13ra2 (interleukin 13 receptor, alpha 2): Il13ra2<tm1Gru>/Il13ra2<tm1Gru> PMID:12642602
- Il2 (interleukin 2): Il2<tm1Hor>/Il2<tm1Hor> PMID:7517363
- Il2ra (interleukin 2 receptor, alpha chain): Il2ra<tm1Dw>/Il2ra<tm1Dw> PMID:7584142
- Il6st (interleukin 6 signal transducer): Il6st<tm1Thir>/Il6st<tm1Thir> PMID:10661409; Il6st<tm1Thir>/Il6st<tm1Thir> PMID:12370259
- Lgals2 (lectin, galactose-binding, soluble 2): Lgals2<tm1.1Cfg>/Lgals2<tm1.1Cfg> PMID:23118208
- Lyn (Lyn proto-oncogene, Src family tyrosine kinase): Lyn<tm1Ard>/Lyn<tm1Ard> PMID:20512127; Lyn<tm1Sor>/Lyn<tm1Sor> PMID:11509585
- Mgat5b (mannoside acetylglucosaminyltransferase 5, isoenzyme B): Mgat5b<tm1.1Cfg>/Mgat5b<tm1.1Cfg> PMID:23118208
- Mir150 (microRNA 150): Mir150<tm1Rsky>/Mir150<tm1Rsky> PMID:17923094
- Mysm1 (myb-like, SWIRM and MPN domains 1): Mysm1<tm1a(KOMP)Wtsi>/Mysm1<tm1a(KOMP)Wtsi>
- Npy1r (neuropeptide Y receptor Y1): Npy1r<tm1.1Wpg>/Npy1r<tm1.1Wpg> PMID:16330815
- Nudcd3 (NudC domain containing 3): Nudcd3<em1(IMPC)Wtsi>/Nudcd3<em1(IMPC)Wtsi> PMID:38787962
- Pdcd1 (programmed cell death 1): Pdcd1<tm1Hon>/Pdcd1<tm1Hon> PMID:9796923
- Pkn1 (protein kinase N1): Pkn1<tm1Kik>/Pkn1<tm1Kik> PMID:23223530
- Pld4 (phospholipase D family member 4): Pld4<thss>/Pld4<thss> PMID:30679154
- Rgs13 (regulator of G-protein signaling 13): Rgs13<tm1.1Jhk>/Rgs13<tm1.1Jhk> PMID:23533672
- Tank (TRAF family member-associated Nf-kappa B activator): Tank<tm1Aki>/Tank<tm1Aki> PMID:19668221
- Timd4 (T cell immunoglobulin and mucin domain containing 4): Timd4<tm1Kuch>/Timd4<tm1Kuch> PMID:20368430
- Tnfrsf21 (tumor necrosis factor receptor superfamily, member 21): Tnfrsf21<tm1Ddy>/Tnfrsf21<tm1Ddy> PMID:12515813
- Tnfrsf9 (tumor necrosis factor receptor superfamily, member 9): Tnfrsf9<tm1Byk>/Tnfrsf9<tm1Byk> PMID:12752681
- Tnip1 (TNFAIP3 interacting protein 1): Tnip1<tm1.1Pcoh>/Tnip1<tm1.1Pcoh> PMID:21606507; Tnip1<Gt(E059E05)Wrst>/Tnip1<Gt(E059E05)Wrst> PMID:22011580
- Unc93b1 (unc-93 homolog B1, TLR signaling regulator): Unc93b1<tm1.1Kmiy>/Unc93b1<tm1.1Kmiy> PMID:21683627
- Zap70 (zeta-chain (TCR) associated protein kinase): Zap70<mur>/Zap70<mur>
- Zc3h12a (zinc finger CCCH type containing 12A): Zc3h12a<tm1Aki>/Zc3h12a<tm1Aki> PMID:19322177
- Zscan10 (zinc finger and SCAN domain containing 10): Zscan10<Gt(285B6)1.1Cmhd>/Zscan10<Gt(285B6)1.1Cmhd> PMID:25111779
